# MYB (MYB proto-oncogene, transcription factor)

Organism: Homo sapiens
Source: TransmiR v3, ChIP-seq

Level 1: binding at a predicted promoter (305):
hsa-mir-563, hsa-mir-4520-2, hsa-mir-4537, hsa-mir-5188, hsa-mir-6842, hsa-mir-6810, hsa-mir-212, hsa-mir-3650, hsa-mir-4505, hsa-mir-219a-1, hsa-mir-564, hsa-mir-3913-1, hsa-mir-4757, hsa-mir-1470, hsa-mir-7159, hsa-mir-575, hsa-mir-4437, hsa-mir-3193, hsa-mir-3124, hsa-mir-1302-9, hsa-mir-1271, hsa-let-7b, hsa-mir-3661, hsa-mir-7845, hsa-mir-6883,
hsa-mir-3934, hsa-mir-548ac, hsa-mir-3945, hsa-mir-10523, hsa-mir-6774, hsa-mir-5696, hsa-mir-3188, hsa-mir-661, hsa-mir-4797, hsa-mir-5703, hsa-mir-7160, hsa-mir-3913-2, hsa-mir-3199-1, hsa-mir-5571, hsa-mir-4669, hsa-mir-10396a, hsa-mir-548at, hsa-mir-6845, hsa-mir-6784, hsa-mir-4674, hsa-mir-615, hsa-mir-27b, hsa-mir-101-2, hsa-mir-10395, hsa-mir-1231,
hsa-mir-4489, hsa-mir-4464, hsa-mir-4754, hsa-mir-938, hsa-mir-4704, hsa-mir-3681, hsa-mir-4442, hsa-mir-141, hsa-mir-6760, hsa-mir-5584, hsa-mir-5093, hsa-mir-6736, hsa-mir-10401, hsa-mir-4680, hsa-mir-4712, hsa-mir-7114, hsa-mir-10392, hsa-mir-4522, hsa-mir-4513, hsa-mir-6511a-2, hsa-mir-4665, hsa-mir-4488, hsa-mir-3190, hsa-mir-6724-1, hsa-mir-23b,
hsa-mir-6505, hsa-mir-33b, hsa-mir-6796, hsa-mir-6880, hsa-mir-3180-2, hsa-mir-101-1, hsa-mir-548h-5, hsa-mir-6857, hsa-mir-424, hsa-mir-8076, hsa-mir-3186, hsa-mir-23a, hsa-mir-6782, hsa-mir-3074, hsa-mir-4672, hsa-mir-1972-1, hsa-mir-1243, hsa-mir-3178, hsa-mir-4710, hsa-mir-1225, hsa-mir-4425, hsa-mir-3671, hsa-mir-568, hsa-mir-6500, hsa-mir-4506,
hsa-mir-3907, hsa-mir-146b, hsa-mir-6770-2, hsa-mir-7-3, hsa-mir-3143, hsa-mir-1302-10, hsa-mir-3665, hsa-mir-4487, hsa-mir-1247, hsa-mir-7850, hsa-mir-548h-2, hsa-mir-5683, hsa-mir-6764, hsa-mir-492, hsa-mir-3202-2, hsa-mir-1303, hsa-mir-4486, hsa-mir-4763, hsa-mir-182, hsa-mir-126, hsa-mir-5004, hsa-mir-12122, hsa-mir-128-2, hsa-mir-3649, hsa-mir-548q,
hsa-mir-3180-3, hsa-mir-6073, hsa-mir-635, hsa-mir-4514, hsa-mir-1538, hsa-mir-4462, hsa-mir-4508, hsa-mir-6131, hsa-mir-12127, hsa-mir-296, hsa-mir-5787, hsa-mir-10397, hsa-mir-6769b, hsa-mir-6731, hsa-mir-548a-2, hsa-mir-5010, hsa-mir-5087, hsa-mir-7852, hsa-mir-3622b, hsa-mir-1199, hsa-mir-3180-5, hsa-mir-345, hsa-mir-503, hsa-let-7a-3, hsa-mir-4538,
hsa-mir-4451, hsa-mir-3648-1, hsa-mir-4648, hsa-mir-12129, hsa-mir-548o, hsa-mir-12136, hsa-mir-4539, hsa-mir-130a, hsa-mir-5693, hsa-mir-4531, hsa-mir-12124, hsa-mir-6777, hsa-mir-4667, hsa-mir-578, hsa-mir-1184-3, hsa-mir-548j, hsa-mir-3675, hsa-mir-7112, hsa-mir-3159, hsa-mir-1843, hsa-mir-4439, hsa-mir-1279, hsa-mir-759, hsa-mir-513c, hsa-mir-11401,
hsa-mir-4265, hsa-mir-2114, hsa-mir-1301, hsa-mir-28, hsa-mir-4734, hsa-mir-24-2, hsa-mir-4737, hsa-mir-4421, hsa-mir-606, hsa-mir-339, hsa-mir-551a, hsa-mir-3619, hsa-mir-4635, hsa-mir-625, hsa-mir-4772, hsa-mir-6753, hsa-mir-3202-1, hsa-mir-6069, hsa-mir-4418, hsa-mir-6129, hsa-mir-107, hsa-mir-3928, hsa-mir-1184-2, hsa-mir-4427, hsa-mir-4999,
hsa-mir-3145, hsa-mir-3180-1, hsa-mir-6790, hsa-mir-4697, hsa-mir-7973-2, hsa-mir-1302-3, hsa-mir-548bb, hsa-mir-21, hsa-mir-4728, hsa-mir-8082, hsa-mir-4660, hsa-mir-548t, hsa-mir-4323, hsa-mir-1972-2, hsa-mir-4746, hsa-mir-8083, hsa-mir-10394, hsa-mir-27a, hsa-mir-10393, hsa-mir-3648-2, hsa-mir-7162, hsa-mir-4736, hsa-mir-190a, hsa-mir-6513, hsa-mir-6717,
hsa-mir-6876, hsa-mir-552, hsa-mir-3119-2, hsa-mir-4761, hsa-mir-6081, hsa-mir-4516, hsa-mir-760, hsa-mir-639, hsa-mir-6773, hsa-mir-4632, hsa-mir-26b, hsa-mir-24-1, hsa-mir-6763, hsa-mir-4296, hsa-mir-378e, hsa-mir-629, hsa-mir-3184, hsa-mir-4325, hsa-mir-4276, hsa-mir-6787, hsa-mir-298, hsa-mir-7152, hsa-mir-6090, hsa-mir-3927, hsa-mir-4530,
hsa-mir-4795, hsa-mir-3667, hsa-mir-10396b, hsa-mir-626, hsa-mir-5191, hsa-mir-12130, hsa-mir-5684, hsa-mir-663b, hsa-mir-5698, hsa-mir-6724-2, hsa-mir-9900, hsa-mir-4316, hsa-mir-1229, hsa-mir-151a, hsa-mir-6885, hsa-mir-3686, hsa-mir-3646, hsa-mir-6724-3, hsa-mir-4716, hsa-mir-1234, hsa-mir-4507, hsa-mir-3672, hsa-mir-1913, hsa-mir-10525, hsa-mir-3678,
hsa-mir-4496, hsa-mir-12128, hsa-mir-6744, hsa-mir-3621, hsa-mir-320e, hsa-mir-5692c-2, hsa-mir-548f-3, hsa-mir-1296, hsa-mir-132, hsa-mir-1302-2, hsa-mir-10398, hsa-mir-10399, hsa-mir-4526, hsa-mir-6127, hsa-mir-6859-2, hsa-mir-4726, hsa-mir-12119, hsa-mir-6863, hsa-mir-5190, hsa-mir-197, hsa-mir-1184-1, hsa-mir-4420, hsa-mir-7846, hsa-mir-9903, hsa-mir-602,
hsa-mir-6724-4, hsa-mir-604, hsa-mir-200c, hsa-mir-6730, hsa-mir-6529

Level 2: binding at a promoter supported by high-throughput data (548):
hsa-let-7a-1, hsa-let-7d, hsa-let-7f-1, hsa-let-7g, hsa-let-7i, hsa-mir-103a-1, hsa-mir-103a-2, hsa-mir-106b, hsa-mir-1178, hsa-mir-1180, hsa-mir-1181, hsa-mir-1183, hsa-mir-1226, hsa-mir-1227, hsa-mir-1233-1, hsa-mir-1233-2, hsa-mir-1236, hsa-mir-1238, hsa-mir-1244-1, hsa-mir-1248, hsa-mir-1249, hsa-mir-1254-1, hsa-mir-1255a, hsa-mir-1255b-2, hsa-mir-1256,
hsa-mir-1273c, hsa-mir-1273d, hsa-mir-1273h, hsa-mir-1276, hsa-mir-1278, hsa-mir-128-1, hsa-mir-1281, hsa-mir-1284, hsa-mir-1285-1, hsa-mir-1288, hsa-mir-1289-1, hsa-mir-1290, hsa-mir-1291, hsa-mir-1292, hsa-mir-1293, hsa-mir-1294, hsa-mir-1302-11, hsa-mir-1302-4, hsa-mir-1304, hsa-mir-1306, hsa-mir-1307, hsa-mir-130b, hsa-mir-1322, hsa-mir-1343, hsa-mir-140,
hsa-mir-142, hsa-mir-1469, hsa-mir-146a, hsa-mir-148b, hsa-mir-150, hsa-mir-1537, hsa-mir-1539, hsa-mir-155, hsa-mir-15a, hsa-mir-15b, hsa-mir-16-1, hsa-mir-16-2, hsa-mir-17, hsa-mir-181a-2, hsa-mir-181b-2, hsa-mir-1825, hsa-mir-185, hsa-mir-186, hsa-mir-18a, hsa-mir-1908, hsa-mir-1909, hsa-mir-191, hsa-mir-1914, hsa-mir-1976, hsa-mir-199b,
hsa-mir-19a, hsa-mir-19b-1, hsa-mir-20a, hsa-mir-210, hsa-mir-2110, hsa-mir-22, hsa-mir-223, hsa-mir-2277, hsa-mir-2278, hsa-mir-2355, hsa-mir-2467, hsa-mir-25, hsa-mir-26a-2, hsa-mir-2861, hsa-mir-2909, hsa-mir-29a, hsa-mir-29b-1, hsa-mir-301a, hsa-mir-301b, hsa-mir-3064, hsa-mir-30b, hsa-mir-30c-1, hsa-mir-30d, hsa-mir-30e, hsa-mir-3115,
hsa-mir-3121, hsa-mir-3122, hsa-mir-3125, hsa-mir-3127, hsa-mir-3128, hsa-mir-3130-2, hsa-mir-3133, hsa-mir-3134, hsa-mir-3135a, hsa-mir-3136, hsa-mir-3137, hsa-mir-3138, hsa-mir-3140, hsa-mir-3142, hsa-mir-3146, hsa-mir-3150a, hsa-mir-3153, hsa-mir-3154, hsa-mir-3155a, hsa-mir-3157, hsa-mir-3158-1, hsa-mir-3160-1, hsa-mir-3162, hsa-mir-3163, hsa-mir-3165,
hsa-mir-3173, hsa-mir-3176, hsa-mir-3177, hsa-mir-3179-1, hsa-mir-3179-4, hsa-mir-3181, hsa-mir-3192, hsa-mir-3198-2, hsa-mir-3199-2, hsa-mir-32, hsa-mir-320a, hsa-mir-320b-2, hsa-mir-324, hsa-mir-326, hsa-mir-33a, hsa-mir-342, hsa-mir-3605, hsa-mir-3607, hsa-mir-3609, hsa-mir-361, hsa-mir-3610, hsa-mir-3611, hsa-mir-3613, hsa-mir-3614, hsa-mir-3615,
hsa-mir-3618, hsa-mir-3620, hsa-mir-3651, hsa-mir-3653, hsa-mir-3654, hsa-mir-3655, hsa-mir-3656, hsa-mir-3657, hsa-mir-3658, hsa-mir-3662, hsa-mir-3677, hsa-mir-3679, hsa-mir-3680-1, hsa-mir-3680-2, hsa-mir-3684, hsa-mir-3691, hsa-mir-378d-2, hsa-mir-3909, hsa-mir-3912, hsa-mir-3916, hsa-mir-3917, hsa-mir-3922, hsa-mir-3926-1, hsa-mir-3935, hsa-mir-3939,
hsa-mir-3940, hsa-mir-3944, hsa-mir-3960, hsa-mir-423, hsa-mir-425, hsa-mir-4258, hsa-mir-4263, hsa-mir-4295, hsa-mir-4308, hsa-mir-4315-1, hsa-mir-4315-2, hsa-mir-4317, hsa-mir-4320, hsa-mir-4326, hsa-mir-4422, hsa-mir-4423, hsa-mir-4432, hsa-mir-4434, hsa-mir-4438, hsa-mir-4440, hsa-mir-4441, hsa-mir-4444-1, hsa-mir-4445, hsa-mir-4446, hsa-mir-4448,
hsa-mir-4453, hsa-mir-4457, hsa-mir-4459, hsa-mir-4467, hsa-mir-4469, hsa-mir-4470, hsa-mir-4479, hsa-mir-4480, hsa-mir-4482, hsa-mir-4485, hsa-mir-4498, hsa-mir-4499, hsa-mir-4504, hsa-mir-4511, hsa-mir-4512, hsa-mir-4515, hsa-mir-4517, hsa-mir-4518, hsa-mir-4523, hsa-mir-4525, hsa-mir-4533, hsa-mir-4534, hsa-mir-454, hsa-mir-4633, hsa-mir-4638,
hsa-mir-4639, hsa-mir-4641, hsa-mir-4642, hsa-mir-4644, hsa-mir-4646, hsa-mir-4647, hsa-mir-4651, hsa-mir-4653, hsa-mir-4655, hsa-mir-4657, hsa-mir-4658, hsa-mir-4659a, hsa-mir-4663, hsa-mir-4664, hsa-mir-4673, hsa-mir-4676, hsa-mir-4677, hsa-mir-4685, hsa-mir-4687, hsa-mir-4688, hsa-mir-4690, hsa-mir-4691, hsa-mir-4695, hsa-mir-4706, hsa-mir-4707,
hsa-mir-4709, hsa-mir-4720, hsa-mir-4721, hsa-mir-4723, hsa-mir-4727, hsa-mir-4730, hsa-mir-4738, hsa-mir-4742, hsa-mir-4744, hsa-mir-4745, hsa-mir-4747, hsa-mir-4748, hsa-mir-4749, hsa-mir-4750, hsa-mir-4751, hsa-mir-4753, hsa-mir-4755, hsa-mir-4762, hsa-mir-4765, hsa-mir-4766, hsa-mir-4771-2, hsa-mir-4775, hsa-mir-4777, hsa-mir-4779, hsa-mir-4781,
hsa-mir-4782, hsa-mir-4784, hsa-mir-4786, hsa-mir-4796, hsa-mir-4800, hsa-mir-4804, hsa-mir-484, hsa-mir-491, hsa-mir-499a, hsa-mir-5000, hsa-mir-5001, hsa-mir-5003, hsa-mir-5006, hsa-mir-5009, hsa-mir-5047, hsa-mir-5088, hsa-mir-5089, hsa-mir-5090, hsa-mir-5091, hsa-mir-5094, hsa-mir-5096, hsa-mir-5187, hsa-mir-5194, hsa-mir-544b, hsa-mir-548a-3,
hsa-mir-548ag-2, hsa-mir-548al, hsa-mir-548ar, hsa-mir-548aw, hsa-mir-548b, hsa-mir-548c, hsa-mir-548d-1, hsa-mir-548e, hsa-mir-548l, hsa-mir-548n, hsa-mir-548o-2, hsa-mir-548p, hsa-mir-548s, hsa-mir-548u, hsa-mir-548v, hsa-mir-550a-1, hsa-mir-550a-2, hsa-mir-550a-3, hsa-mir-553, hsa-mir-555, hsa-mir-558, hsa-mir-5581, hsa-mir-5582, hsa-mir-5585, hsa-mir-5587,
hsa-mir-562, hsa-mir-5687, hsa-mir-5690, hsa-mir-5695, hsa-mir-5697, hsa-mir-5706, hsa-mir-571, hsa-mir-576, hsa-mir-579, hsa-mir-580, hsa-mir-581, hsa-mir-586, hsa-mir-588, hsa-mir-589, hsa-mir-590, hsa-mir-593, hsa-mir-597, hsa-mir-600, hsa-mir-601, hsa-mir-607, hsa-mir-6070, hsa-mir-6079, hsa-mir-611, hsa-mir-612, hsa-mir-6125,
hsa-mir-613, hsa-mir-6133, hsa-mir-616, hsa-mir-619, hsa-mir-620, hsa-mir-621, hsa-mir-623, hsa-mir-624, hsa-mir-628, hsa-mir-630, hsa-mir-632, hsa-mir-634, hsa-mir-636, hsa-mir-637, hsa-mir-638, hsa-mir-640, hsa-mir-641, hsa-mir-643, hsa-mir-644a, hsa-mir-646, hsa-mir-647, hsa-mir-648, hsa-mir-6501, hsa-mir-6504, hsa-mir-6506,
hsa-mir-6508, hsa-mir-6509, hsa-mir-6511a-1, hsa-mir-6511b-1, hsa-mir-6512, hsa-mir-6514, hsa-mir-6515, hsa-mir-6516, hsa-mir-658, hsa-mir-659, hsa-mir-664a, hsa-mir-671, hsa-mir-6719, hsa-mir-6721, hsa-mir-6726, hsa-mir-6727, hsa-mir-6728, hsa-mir-6729, hsa-mir-6732, hsa-mir-6734, hsa-mir-6735, hsa-mir-6737, hsa-mir-6739, hsa-mir-6740, hsa-mir-6741,
hsa-mir-6742, hsa-mir-6743, hsa-mir-6747, hsa-mir-6749, hsa-mir-6750, hsa-mir-6751, hsa-mir-6752, hsa-mir-6754, hsa-mir-6755, hsa-mir-6758, hsa-mir-6759, hsa-mir-6762, hsa-mir-6766, hsa-mir-6767, hsa-mir-6769a, hsa-mir-6770-1, hsa-mir-6770-3, hsa-mir-6771, hsa-mir-6775, hsa-mir-6776, hsa-mir-6778, hsa-mir-6779, hsa-mir-6780b, hsa-mir-6781, hsa-mir-6783,
hsa-mir-6785, hsa-mir-6786, hsa-mir-6789, hsa-mir-6791, hsa-mir-6792, hsa-mir-6793, hsa-mir-6794, hsa-mir-6797, hsa-mir-6798, hsa-mir-6799, hsa-mir-6800, hsa-mir-6801, hsa-mir-6802, hsa-mir-6803, hsa-mir-6804, hsa-mir-6806, hsa-mir-6807, hsa-mir-6808, hsa-mir-6812, hsa-mir-6814, hsa-mir-6816, hsa-mir-6817, hsa-mir-6818, hsa-mir-6819, hsa-mir-6820,
hsa-mir-6821, hsa-mir-6822, hsa-mir-6823, hsa-mir-6824, hsa-mir-6825, hsa-mir-6829, hsa-mir-6831, hsa-mir-6832, hsa-mir-6833, hsa-mir-6834, hsa-mir-6835, hsa-mir-6837, hsa-mir-6838, hsa-mir-6839, hsa-mir-6840, hsa-mir-6844, hsa-mir-6847, hsa-mir-6848, hsa-mir-6849, hsa-mir-6850, hsa-mir-6851, hsa-mir-6852, hsa-mir-6853, hsa-mir-6854, hsa-mir-6855,
hsa-mir-6856, hsa-mir-6859-1, hsa-mir-6859-3, hsa-mir-6861, hsa-mir-6862-1, hsa-mir-6862-2, hsa-mir-6864, hsa-mir-6865, hsa-mir-6866, hsa-mir-6868, hsa-mir-6869, hsa-mir-6871, hsa-mir-6873, hsa-mir-6874, hsa-mir-6875, hsa-mir-6877, hsa-mir-6878, hsa-mir-6879, hsa-mir-6881, hsa-mir-6882, hsa-mir-6884, hsa-mir-6886, hsa-mir-6889, hsa-mir-6890, hsa-mir-6893,
hsa-mir-6894, hsa-mir-6895, hsa-mir-7-1, hsa-mir-7106, hsa-mir-7107, hsa-mir-7108, hsa-mir-7109, hsa-mir-7110, hsa-mir-7111, hsa-mir-7113, hsa-mir-7150, hsa-mir-7161, hsa-mir-761, hsa-mir-762, hsa-mir-766, hsa-mir-769, hsa-mir-7705, hsa-mir-7706, hsa-mir-7848, hsa-mir-7851, hsa-mir-7854, hsa-mir-7974, hsa-mir-7976, hsa-mir-8055, hsa-mir-8066,
hsa-mir-8072, hsa-mir-8075, hsa-mir-8077, hsa-mir-874, hsa-mir-877, hsa-mir-887, hsa-mir-921, hsa-mir-922, hsa-mir-92a-1, hsa-mir-92b, hsa-mir-93, hsa-mir-933, hsa-mir-937, hsa-mir-939, hsa-mir-940, hsa-mir-941-1, hsa-mir-941-2, hsa-mir-941-3, hsa-mir-941-4, hsa-mir-941-5, hsa-mir-942, hsa-mir-943, hsa-mir-95
